# retinitis pigmentosa 60

Organism: Xenopus laevis
Source: Alliance of Genome Resources disease annotations
Evidence codes: IEA electronic annotation

A retinitis pigmentosa that has material basis in mutation in the PRPF6 gene on chromosome 20q13.33.

Associated genes (2):
- prpf6.S (pre-mRNA processing factor 6 S homeolog): implicated via orthology, IEA based on PRPF6 (Hsa)
- prpf6.L (pre-mRNA processing factor 6 L homeolog): implicated via orthology, IEA based on PRPF6 (Hsa)

Identifier: DOID:0110411
Synonyms: RP60
Parent terms: is a autosomal dominant disease; is a retinitis pigmentosa
